absent distortion product otoacoustic emissions
Mus musculus (genes given as human orthologs), Harmonizome dataset MPO Gene-Phenotype Associations

failure to create mechanical distortions in the inner ear when two primary tones are presented, indicating failure of outer hair cells to amplify basilar membrane motion (Mammalian Phenotype Ontology, MP_0004737)

Link: http://www.informatics.jax.org/searches/Phat.cgi?id=MP:0004737
Set type: phenotype
Association: gene-phenotype associations from phenotyping studies of knockout mice
Measurement: association by various assays depending on phenotype

Genes (27):
ADGRV1 ALG10 ATP2B2 CACNA1D CASP3 CDH23 CDKN2D CLRN1 GATA3 GRID1 KCNMA1 KCNQ1 KCNQ4 LOXHD1 LRTOMT MKKS MYO7A S1PR2 SLC26A5 SOBP STRC TECTA THRB TMPRSS3 TNFRSF11B
USH1G WHRN
